Organism: Arabidopsis thaliana
Source: Gene Ontology annotations
Aspect: molecular function
Evidence codes: EXP inferred from experiment; IEA electronic annotation

Genes annotated directly (1):
- KCR1 (beta-ketoacyl reductase 1): enables, EXP PMID:19439572; IEA

GO term: very-long-chain 3-oxoacyl-CoA reductase activity
Catalysis of the reaction: a very-long-chain (3R)-3-hydroxyacyl-CoA + NADP+ = a very-long-chain 3-oxoacyl-CoA + H+ + NADPH. This reaction is the second (reduction) step of the four-step fatty acid elongation cycle in the endoplasmic reticulum that extends fatty acids of C-16 or longer with an additional 2-C unit.
Identifier: GO:0141040
Parent terms: is a oxidoreductase activity, acting on the CH-OH group of donors, NAD or NADP as acceptor
